Compound: BCTC
Species: Homo sapiens
Database: DSigDB
Evidence: ChEMBL activity

Targets (1):
- TRPV1 (transient receptor potential cation channel subfamily V member 1)
